Organism: Homo sapiens
Source: Harmonizome dataset DISEASES Text-mining Gene-Disease Association Evidence Scores 2025
Set type: disease
Association: gene-disease associations from automated text-mining of biomedical literature
Measurement: association by text-mining

Genes (512):
CD4, IFNG, MOG, CD8A, APP, CRP, IL6, TNF, PLB1, ALB, LGI1, IL1B, IL10, CXCL10, IFNA1, ACE2, IFNAR1, CARD9, CNTNAP2, IL4, IFNB1, CCL2, ERVW-1, CCL5, CSF2,
IL17A, TLR3, GPT, GFAP, IL2, CCL3, AMPH, CXCL8, TLR2, AIF1, PNMA2, BIN1, MBP, LIPI, APOE, CD209, CIRSR, IL1A, ERV3-1, IL5, ERVFRD-1, DPYSL5, DPP10, BACE1, NEFL,
IL13, TLR4, CLEC7A, CCL4, CXCL9, DPP6, TLR9, PSEN1, CCR5, CSF3, PXDNL, PXDN, STAT1, IL18, MAPT, ITGAM, IRF3, PTPRC, POU2F1, CLEC6A, GAD2, CXCL13, STAT2, CXCL1, CKB,
MAVS, IRF7, CKM, CKMT1B, CKMT2, ADA, PRF1, TLR7, UXS1, SH2D3A, MYD88, F2, DMXL1, CD40LG, IGLON5, IFIH1, CD19, F3, CCL11, ZIC4, CD68, CXCR3, IFNA2, ACE, PSEN2,
S100B, ITGAX, TMPRSS2, C3, FCGR3B, FCGR3A, CYP51A1, CLEC4E, IL22, AVP, BTK, PIK3C2A, CD40, TGFB1, SOX1, CCR2, GAPDH, ACHE, IL15, ICAM1, CTSB, FURIN, OR3A3, CASP1, BCHE,
PRNP, CD80, GPT2, NLRP3, ZNF2, SH2D3C, MMP9, ACTB, ISG15, ITIH4, CD86, OCLN, ENO2, MX1, IFIT1, GPD1, SNCA, TLR8, CASP3, OAS1, IDE, IFNA17, RAG1, PRSS57, IL7,
NELFCD, CTSL, TREM2, ACTA1, CXCL11, OR6Q1, RCVRN, PPP3CA, CLDN5, DNER, CXCL2, CGA, NGF, INS, CX3CR1, C4A, IRF9, GOLPH3, GPHA2, IFNA4, CLEC4M, GYPC, GZMB, DOCK8, NFKB1,
OR5M8, IFNA8, CLEC4D, EIF2AK2, YWHAQ, CTLA4, MPO, VCAM1, SOD1, GP2, DHX58, RNASEL, NCSTN, FOXP3, JDP2, DES, IFNA13, NDUFA9, AXL, TYK2, IFNA21, IFNA7, PYDC1, EXOC3, BDNF,
IFNA5, IFNA16, IFNA14, IFNA10, IL17F, CD44, IFNA6, HLA-B, IFNAR2, ZHX2, POMC, RANBP2, JAK1, RSAD2, HSPD1, GRM5, CD27, LTF, TLR1, PLG, IL9, CUBN, APH1A, CCL7, AGER,
IL3, GTPBP1, OR1N1, TBK1, NRP1, OR5D14, HSPA4, MAPRE3, AICDA, FCGRT, MBL2, BCL10, PSENEN, ICAM3, TPO, SCARB2, UNC93B1, TJP1, PRTN3, RBFOX3, IFNGR1, STAT3, IL12RB1, CX3CL1, TRIM21,
B2M, REN, IFIT2, CXCL12, GRM1, POLR3C, CTTNBP2, TYRO3, IL2RA, FN1, ITGB2, DYNLT1, C5AR1, LAMP1, ATP6V0A1, OR10H3, OR4D5, CSF1, RAB5A, IFNL1, NCAM1, SOCS1, DNAH8, TBL1X, IL33,
JUN, SELE, CD163, SYK, IL1R1, MYOM2, SELL, HLA-DRB1, CD28, OR5AR1, MSMO1, MMEL1, GPR4, CD46, TP53RK, CDH1, HLA-A, CD55, AKT1, OR56A4, TBX21, CCR7, MAG, CYP3A4, MOGS,
FCGR2B, CD274, NECTIN1, OR10G2, TXNDC9, CHIT1, NOS2, ATP6V0A4, OAS2, TLR6, CXCR4, VWF, CD69, BSG, MB, CALM3, SMPD2, H2BC21, PIGW, ENPEP, CCL19, HSP90AB1, CXADR, MRC1, OR52B2,
GRIN1, KLHL11, HLA-DQA1, MALT1, OR2F1, POLR3A, OR2AG2, CALML6, CALML4, TLR5, CD79A, CALML3, TNFRSF1A, CALML5, CTSS, CHI3L1, OR7D4, CDK5, PIK3CD, CASP8, GDNF, A2M, CCL20, MTOR, NOD2,
HP, ASZ1, C4B, AGT, CHIA, AIM2, SAP30, PTGDS, HSP90AA1, CCL22, ARG1, TG, KCP, KLHL25, SERPINC1, BACE2, CLDN1, SENP8, IRF5, PLEKHG4, CGAS, PLAT, OR52I2, CLDN7, IFIT3,
BST2, CYBB, DYRK3, LRP1, TFRC, CD5, PPIA, CD200R1, VCX, PIK3CG, HSP90B1, ATP6V0A2, TNFSF13B, TARDBP, TRAF6, FASTKD4, SYP, PICALM, SCARB1, IRF1, ATP12A, ATP4A, PIK3CB, ADCY4, PIK3CA,
PDCD1, CDR2, FCER1G, ITGAE, CDC42, DBR1, FASLG, CLU, ACD, ANXA2, ECE1, CTSD, RAG2, IPPK, POLR3F, IFITM3, TMEM119, AIRE, CD36, PPP3R1, DPP4, OCA2, FCGR1A, CXCR2, NRGN,
ECE2, MEFV, OLIG2, UCHL1, SELP, LGALS3, SLAMF1, TP53, LTA, SPO11, LMLN, QPCT, TRAF3, SUCLG2, MME, DICER1, AOC3, FGF2, BCL2, CDR2L, GABARAPL2, TCIRG1, IDO1, IL16, CD34,
MAP2, GTF2H2, SDC1, CD52, CLPP, NPPB, PAICS, PIK3C3, OAS3, BECN1, ZNF3, FCGR2A, XCR1, THBD, PTGS2, ACKR1, ADCY10, CCL8, OR1B1, XRN1, GABARAPL1, PRKCA, TAC1, CR2, SOCS3,
TM2D2, PF4, STAT5B, SRC, SIGLEC1, HPCAL1, IL17RA, OR7E24, IGF2R, ITGAL, RASGRF1, PRKACG, NRXN3, GRIN2B, PECAM1, PRKACA, CCR1, CNTNAP1, MRS2, ADAM22, PRKACB, IKBKG, OR4C3, JAK2, CD33,
HMGB1, CD1C, OR52L1, IFNL2, SORL1, CA4, UGDH, H3-3B, MX2, CD38, ABCA7, CAV1

Gene list: Meningoencephalitis
A central nervous system disease that involves encephalitis which occurs along with meningitis. (Human Disease Ontology, DOID_10554)
